Organism: Mus musculus
Source: miEAA, miRBase Seed family mature

microRNAs (1):
- mmu-miR-6978-5p

microRNA set: AGGGGUG
